# Breast_Harvell_99genes

Organism: Homo sapiens
Source: GeneSigDB
Tissue: Breast
Study organism: Human
Platform: affy_U133A
Source paper: PMID 16239301, Table21

TABLE 2. Class II E-regulated genes in tumors Genes in bold are also found in T47D-Y cell lines to be E regulated. Genes in italics were previously identified in the literature to be E regulated. NC  Genes that did not change in a statistically significant manner and changed less than 1.3 fold.

Genes (93):
ABHD3, ADD3, AGR2, AHCYL1, ALOX5, ANXA9, AR, AREG, ARMCX2, BBOX1, BEX3, BEX4, BNIP3, BNIP3L, BTBD2, C3orf52, CALD1, CASP1, CASP4, CCNG2, CD74, CITED2, CLU, CPE, CXCR4,
CYP1B1, DCPH1, DDIT4, DUSP6, EFHD1, ENO2, EPHB6, EREG, ESR1, FBXL7, FCGR3A, GDPD3, GLDC, GSR, HES1, HK2, HLA-E, IFI16, IGFBP5, IRS1, KCNMA1, KCNN4, KDM3A, KIF13B, LMCD1,
LMO4, LRP2, MB, MCF2, MEGF9, MGST3, NBL1, NEDD9, NEU1, NFIB, NIPSNAP2, NUDT13, OGT, PAK6, PAPSS2, PFKFB3, PLCB4, PLOD2, PLPP3, PRKACB, PTPRO, PYGL, RAB15, RAPGEF5, RBPMS,
RC3H2, RIOK3, SCARA3, SCUBE2, SERPINA1, SKIL, SLC19A1, SOHLH2, SOX9, SPAG4, SULT1E1, TAF9, TM4SF1, TNFSF13, TREM1, VAV3, VOPP1, ZFP36L1
